macropinocytic cup cytoskeleton
Dictyostelium discoideum, Gene Ontology annotations

The part of the cortical actin cytoskeleton that forms part of a macropinocytic cup.

Identifier: GO:0070687
Synonyms: crown cytoskeleton
Parent terms: is a cellular anatomical structure; part of cortical actin cytoskeleton; part of macropinocytic cup
Aspect: cellular component
Evidence codes: IDA direct assay; IEA electronic annotation

Genes annotated directly (7):
- myoE (class I myosin): is active in, IDA PMID:31774725
- forG (actin binding protein): located in, IDA PMID:27821733
- myoF (class I myosin): is active in, IDA PMID:31774725
- myoC (class I myosin): is active in, IDA PMID:31774725
- myoD (class I myosin): is active in, IDA PMID:31774725 | located in, IEA
- mlcD (hypothetical protein): is active in, IDA PMID:31774725
- myoB (class I myosin): is active in, IDA PMID:31774725 | located in, IEA
